Organism: Canis lupus familiaris
Source: Gene Ontology annotations
Aspect: biological process
Evidence codes: IEA electronic annotation

Genes annotated directly (2):
- KCNA1 (potassium voltage-gated channel subfamily A member 1): involved in, IEA
- TMEM87A (transmembrane protein 87A): involved in, IEA

GO term: detection of mechanical stimulus involved in sensory perception of touch
The series of events involved in the perception of touch in which a mechanical stimulus is received and converted into a molecular signal.
Identifier: GO:0050976
Synonyms: perception of touch, detection of mechanical stimulus; perception of touch, sensory detection of mechanical stimulus; perception of touch, sensory transduction of mechanical stimulus; sensory detection of mechanical stimulus during perception of touch; sensory transduction of mechanical stimulus during perception of touch; tactition, sensory detection of mechanical stimulus
Parent terms: is a detection of mechanical stimulus involved in sensory perception; part of sensory perception of touch
